Organism: Mus musculus
Source: miEAA, GO Annotations indirect mature

microRNAs (65):
mmu-miR-105, mmu-miR-106a-5p, mmu-miR-106b-5p, mmu-miR-1192, mmu-miR-1195, mmu-miR-1199-5p, mmu-miR-124-3p, mmu-miR-125a-5p, mmu-miR-142a-3p, mmu-miR-149-5p, mmu-miR-150-5p, mmu-miR-155-5p, mmu-miR-17-5p, mmu-miR-1896, mmu-miR-193a-3p, mmu-miR-193b-3p, mmu-miR-1971, mmu-miR-1981-5p, mmu-miR-19a-3p, mmu-miR-19b-3p, mmu-miR-20a-5p, mmu-miR-20b-5p, mmu-miR-27a-3p, mmu-miR-27b-3p, mmu-miR-291a-3p,
mmu-miR-294-3p, mmu-miR-295-3p, mmu-miR-301b-3p, mmu-miR-302a-3p, mmu-miR-302b-3p, mmu-miR-302d-3p, mmu-miR-3060-3p, mmu-miR-3087-3p, mmu-miR-3089-5p, mmu-miR-30a-5p, mmu-miR-30c-5p, mmu-miR-3110-5p, mmu-miR-3113-5p, mmu-miR-3470b, mmu-miR-3471, mmu-miR-350-3p, mmu-miR-376c-3p, mmu-miR-425-5p, mmu-miR-466d-5p, mmu-miR-466h-5p, mmu-miR-466i-5p, mmu-miR-466j, mmu-miR-466k, mmu-miR-466l-5p, mmu-miR-466m-5p,
mmu-miR-466n-5p, mmu-miR-494-3p, mmu-miR-495-3p, mmu-miR-5125, mmu-miR-5127, mmu-miR-5135, mmu-miR-539-5p, mmu-miR-665-3p, mmu-miR-669m-5p, mmu-miR-687, mmu-miR-706, mmu-miR-760-5p, mmu-miR-7b-5p, mmu-miR-9-5p, mmu-miR-93-5p

microRNA set: regulation of protein catabolic process (GO:0042176)
